Organism: Homo sapiens
Source: miEAA, miRTarBase mature

microRNAs (2):
hsa-miR-26b-5p, hsa-miR-324-3p

microRNA set: MCUB
